Hydrocephalus
Homo sapiens, Enrichr library Rare Diseases AutoRIF ARCHS4 Predictions

Set type: genes associated with a disease
Resource: https://amp.pharm.mssm.edu/geneshot/

Genes (200):
CIC, APP, GNAO1, PSD, TOM1L2, SLC1A2, KCNJ10, SLC25A18, TUBB4A, ADD1, NUMA1, GNB1, CALM3, DLG4, PHLDB1, NDRG2, GPRC5B, FAM168B, PLXNB1, NRBP2, C4B, CRTC1, DYNC1H1, MAPK4, SGSM2,
SBF1, MAPK8IP2, PACS2, CLIP3, MAPK8IP3, CTIF, AGPAT3, MTURN, CELSR2, HECTD4, SPTBN1, BSN, DAAM2, SORT1, RP11-958N24.1, EPHX1, GRIN1, KCNJ9, ALDH4A1, SREBF2, GDI1, DTNA, FAM168A, RALGDS, AGAP1,
SCAMP5, ZC3H7B, ATP1A3, MAP3K10, KIF1B, ZSWIM8, ADGRB2, LYNX1, GLUD1, PHYHIP, DNAJB2, TNPO2, PLEKHB1, SHC2, B4GALNT4, KIF1A, C2orf72, MAP4, FAIM2, ARHGEF4, CADM3, YWHAG, CDC42BPB, PI4KA, RAPGEF5,
KIF5A, PLEKHM2, PRRC2B, EPB41L1, MAPRE3, ABCA2, RAB6B, TMEM151B, ARHGEF10L, NFE2L1, TEF, RP5-1187M17.10, GAS7, TPPP, NLGN2, DYNLL2, SCD5, SEPTIN4, PPFIA3, BRSK1, DCTN1, GABBR1, MVB12B, CLIP2, NCS1,
NDRG4, NACC2, SYNGAP1, C4A, CPLX2, CADM4, ADAM11, MTSS2, ARHGAP21, KLC2, FAM131B, PIP5K1C, PKD1, ATN1, FGF1, ARHGAP35, TOLLIP, TAOK2, PDZD4, TMT1A, IGSF8, MEGF8, HIPK2, PTPRS, COBL,
TP53INP2, ALDH2, SLC22A17, SRCIN1, CNTNAP1, NPIPA1, PC, B3GAT1, NCDN, STX1B, THRA, LGI3, AGT, ARHGEF11, SLC6A1, ZCCHC24, ARNT2, SPTAN1, MAOB, ADGRL1, CERS1, DNM1, FMNL2, SLC25A23, ABAT,
KNDC1, SEPTIN5, LRRC4B, ARL8A, MAPK8IP1, ABR, NRXN2, BCL2L2, LRIG1, HS6ST1, RIMS3, PTGDS, AHCYL1, MINK1, SYT11, EPB41L3, MTCL2, CPLX1, RAP1GAP, ARHGEF25, TMEM63B, ACAP3, PCDHGC3, KCNQ2, SPTBN4,
ATP9A, SPTBN2, NISCH, ATRN, ATP2B2, PPP6R2, LMTK3, MPRIP, CLSTN3, ADORA1, NFASC, AGAP3, MCF2L, HCN2, CDK18, PLXNB3, PAQR6, ATP1A2, DAB2IP, ASPNAT, ATP1B2, MAP1A, SYN1, APLP1, QKI
